Set: FOXL2
Species: Mus musculus
Database: Enrichr library JASPAR PWM Mouse 2025
Set type: genes with a predicted binding motif of a transcription factor near the promoter
Resource: https://jaspar.elixir.no/

Genes (2499):
2510039O18Rik, A1cf, A3galt2, Aadac, Aadacl2, Aadacl4, Aard, Aars1, Aatf, Abca2, Abca4, Abca6, Abcb1b, Abcc6, Abhd10, Abhd16a, Abi3bp, Acad10, Acad8, Acads, Acbd5, Acbd7, Accsl, Acer1, Acer2,
Ccr9, Acmsd, Acot1, Acot9, Acox2, Acoxl, Acp3, Acrv1, Acsm3, Actl6b, Actr5, Actrt3, Adad1, Adam12, Adam20, Adam21, Adamdec1, Adamts13, Adamts17, Adamts20, Adamts9, Adarb2, Adat3, Adck5, Adcy10,
Adcyap1, Add3, Adgrf3, Adgrf5, Adh7, Adi1, Adig, Adora2a, Adra1a, Aebp2, Agbl2, Agmat, Agtpbp1, Agtr1a, Agtr2, Agxt, Ahcy, Ak1, Ak7, Akap11, Akap3, Akap4, Akap7, Akr1b10, Akr1d1,
Akt1s1, Akt2, Aldob, Alg12, Alg13, ALPP, Alyref, Amelx, Amotl1, Amtn, Anapc4, Anapc5, Ang, Angel2, Angpt1, Angptl3, Ankrd34b, Ankrd37, Ankrd40, Ankrd44, Ankrd55, Anks3, Anks4b, Ankzf1, Ano3,
Ano7, Anp32b, Anxa10, Anxa11, Anxa13, Anxa4, Aoc1, Aoc3, Ap2m1, Ap4e1, Ap4s1, Ap5m1, Aplnr, Apob, Apobec1, APOBEC3H, Apobec4, Apol7a, Apom, Apool, Appl2, Aqp4, Aqp9, Areg, Arfgap1,
Arfgef3, Arfip1, Arhgap28, Arhgap29, Arhgap30, Arhgap9, Arhgef12, Arhgef7, Arih2, Arl11, Arl8a, Arl9, Armc12, Armc2, Armc3, Armcx4, Armcx5, Arpc1b, Arrdc3, Arsj, Art3, Artn, As3mt, Asah2, Asb11,
Asb12, Asb13, Asb17, Asb5, Ascc2, Ascc3, Ascl3, Asgr1, Aspn, Aste1, Asz1, Atad1, Atad3a, Atg16l1, Atg2a, Atg4a, Atg4b, Atg4c, Atg7, Atg9a, Atic, Atl3, Atoh7, Atp11c, Atp13a5,
Atp2c2, Atp5if1, ATP5MGL, Atp6v0a1, Atp6v0d2, Atp6v1e1, Atp8a2, Aurkb, Aurkc, Avl9, Awat1, Awat2, B3galt2, B3gnt2, B4gat1, Baat, Babam2, Baiap2, Baz1b, Bbox1, Bbs5, Bbx, Bcap29, Bcas3, Bckdha,
Bcl10, Bcl2a1a, Bcl2l11, Bcl2l14, Bcl2l2, Bcl7b, Bend5, Best3, Bex4, Bglap, Bhlhe22, Bhmt, Bicd1, Bin2, Birc2, Birc3, Blmh, Bltp3a, Bltp3b, Blzf1, Bmf, Bmp15, Bmp3, Bmp5, Bmx,
Boc, Bola1, Bola3, Bpi, Bpifc, Bpnt1, Brcc3, Brip1, Brms1l, Brs3, Bsph1, Btbd6, BTN3A1, BUB1B-PAK6, C1d, C1qtnf1, C1qtnf7, C3ar1, C4bp, Ca1, Ca13, Ca5b, Cables1, Cables2, Cacna1d,
Cacna2d3, Cacnb2, Cacng3, Calcrl, Calm1, Calr3, Camk4, Capn12, Capn7, Capsl, Capzb, CARD16, Card6, Casd1, Cask, Casp12, Casp2, Catsperg2, Cbfa2t2, Cbr1, Cbx1, Cby2, Cby3, Ccdc107, Ccdc116,
Ccdc146, Ccdc15, Ccdc150, Ccdc172, Ccdc178, Ccdc181, Ccdc184, Ccdc198, Ccdc201, Ccdc42, Ccdc47, Ccdc60, Ccdc66, Ccdc70, Ccdc73, Ccdc88a, Ccdc89, CCL23, Ccl27a, Ccm2l, Ccn2, Ccnb3, Ccnc, Ccng2, Ccp110,
Ccr2, Cct4, Cct8, Cd200r1, Cd209a, Cd209b, Cd24a, Cd28, Cd300c, Cd300lf, Cd38, Cd53, Cd69, Cd79a, Cd80, Cd83, Cd86, Cd96, Cdc20b, Cdc34, Cdc45, Cdc5l, Cdc7, Cdh12, Cdh15,
Cdh17, Cdh19, Cdh20, Cdh9, Cdhr3, Cdhr4, Cdk2ap1, Cdr2l, CDY2A, Cebpz, Cel, Celf6, Cep112, Cep135, Cep152, Cep192, Cep44, Cep72, Cep97, Ces1g, CES2, CES3, Ces4a, Cetn2, Cetn3,
Cfap107, Cfap206, Cfap276, Cfap299, Cfap74, Cfhr1, Chac2, Champ1, Chchd1, Chchd4, Chd1, Chga, Chia1, Chmp2b, Chrm2, Chrna6, Chst13, Ciapin1, Cideb, Cimap3, Cimip1, Cish, Ckap2, Ckap5, CKMT1B,
Cldn10, Cldn25, CLDN34, Cldn7, Cldn8, Clec10a, Clec2d, CLEC4C, Clec4d, Clec4g, Clec4n, Clec7a, Clint1, Cln8, Clpb, Clrn1, Clrn2, Clrn3, Cmc4, Cmtr2, Cndp1, Cnga4, Cngb3, Cnn1, Cnnm1,
Cnnm3, Cnot11, Cnot6, Cnot7, Cnppd1, Cnpy4, Cnrip1, Cnst, Cntn6, CNTNAP3C, Cog1, Cog7, Coil, Col3a1, Col4a5, Col8a1, Colec10, Colec11, Colec12, Commd10, Commd2, Commd6, Copa, Copb1, Copg1,
Cops2, Cops3, Cops6, Coq2, Coq5, Coq9, Coro1a, Cox11, Cox18, Cox7a1, Cox7a2l, Cox8a, Coxfa4, Cpa2, Cpm, Cpne4, Cpped1, Cpvl, Cpxcr1, Cramp1, Crb1, Creb3l3, Crebrf, Creg1, Cripto,
CRIPTO3, Crisp1, Crisp2, Crisp3, Crlf2, Crppa, Crtam, Crybg3, Cryz, Csf2, Csgalnact2, Csn1s1, Csnk2a2, Csnk2a2ip, Csrp1, Csrp2, Cst3, CST9L, Csta1, Cstf2t, Cstpp1, Ctbs, Ctla4, Ctnna2, Ctso,
Ctxn2, Cubn, Cul1, Cul4b, Cul5, Cxadr, Cxcl10, Cxcl13, Cxcl3, Cxcl9, Cxcr4, Cyb5a, Cyfip1, Cylc1, Cyp27b1, CYP2A7, CYP2J2, Cyp2r1, CYP3A5, CYP4F12, CYP4F2, CYP4F22, CYP4F8, Cyp7a1, Cyp7b1,
Cytip, Dach2, Dapp1, Daw1, Dcaf11, Dcaf8, Dcakd, Dck, Dclre1a, Dcn, Dcp1a, Dctn5, Dcun1d1, Ddah1, Ddi1, Ddi2, Ddx1, Ddx18, Ddx19b, Ddx23, Ddx27, Ddx3y, Ddx46, Ddx56, Ddx59,
Ddx60, Defa6, DEFB103B, DEFB105B, DEFB107A, DEFB110, DEFB118, DEFB125, DEFB132, DEFB136, Dele1, Dennd10, Denr, Depdc1a, Dera, Desi2, Dffa, Dgkb, Dgke, Dhdds, Dhdh, Dhfr, Dhrs1, Dhrs7, Dhrs7b,
Dhx34, Dhx8, Dido1, Dimt1, Dipk1c, Disp1, Dkk1, Dmrt3, Dmrta1, Dmtf1, Dnaaf10, Dnaaf4, Dnaaf6, Dnah12, Dnah14, Dnah5, DNAH7, Dnajb6, Dnajc11, Dnajc12, Dnajc5g, Dnal4, Dnmt3b, Dnph1, Dot1l,
Dpagt1, Dpep2, Dph5, Dpp4, Dppa2, Dpysl3, Drc12, Drd3, Drg2, Dsg1a, Dsg2, Dspp, Dstn, Dtd2, Dthd1, Dusp28, Dut, Dvl2, Dync1i1, Dync1i2, Dync2h1, Dync2i1, Dync2i2, DYNLT1, DYNLT2,
Dynlt2b, Dysf, Dytn, E2f4, E2f6, Ear3, Ebag9, Ece2, Echs1, Eci2, Ecm2, Eda, Eef1akmt1, Eef2k, Efcab12, Efcab3, Efna1, Efna4, Egf, Ei24, Eif1ax, Eif3j1, Eif3m, Eif4a3, Eif4e,
Eif4g1, Elac1, Elac2, Elk4, Ell2, Elmod2, Emc7, Enam, Engase, Enkur, Eno1, Entpd4, Entpd7, Epb42, Epcip, Epg5, Epha7, Ephx4, Eps15, Eps8, Epsti1, Epyc, Erap1, Erc1, Ercc3,
Ercc5, Erg28, Eri2, Erich2, Erich3, Erich5, Erln, Ermap, Ermard, Ermn, Errfi1, ERVFRD-1, Evi2a, Evi2b, Exd2, Exoc2, Exosc4, Exosc5, Ext1, Extl3, Eya1, F2rl2, F8a, Fabp1, Fabp2,
Fabp4, Faim, Fam107b, Fam114a2, Fam135b, Fam169a, Fam170a, Fam184a, Fam186a, Fam220a, Fam221a, Fam234b, Fam246a, Fam32a, Fam3b, Fam3c, Fam3d, FAM90A19, FAM9B, Fance, Fanci, Fasl, Fbf1, Fbln5, Fbn1,
Fbxl2, Fbxo17, Fbxo25, Fbxo47, Fbxo48, Fbxo8, Fbxw20, Fcer2a, Fdcsp, Fem1c, Ffar3, Fgb, Fgf10, Fgf13, Flg, Fgfr1, Fggy, Fgl2, Fhl2, Fjx1, Fkbp6, Fkbp8, Flg2, Fmo3, Fmo4, Fmr1nb,
Fnip1, Fnta, Fosb, Foxj3, Foxl1, Foxn3, FPGT-TNNI3K, Fpr2, Fra10ac1, Frmpd2, Fsbp, Fshb, FTL, Ftmt, Fundc2, Fxn, Fxyd1, Fxyd7, Fyb1, Fyco1, Fyttd1, Fzr1, G2e3, Gadd45gip1, Gadl1,
Gal3st3, Galnt15, Galnt5, Galntl6, Galp, Gapvd1, Gatad1, Gatb, Gatc, Gbp2, Gbp4, Gbp6, Gcat, Gcfc2, Gcg, Gcm1, Gdpd4, Gemin5, Gfap, Gfm1, Gga2, Ggt6, Galt, Ghitm, Gid8,
Gimap1, Gimap5, Gimap6, Gimap7, Gimd1, Ginm1, Gins3, Gja4, Gjd4, Gje1, Gk2, Gk5, Gkn1, Glb1l2, Glipr1l1, Glmn, Glra2, Glt6d1, Glt8d2, Glyat, Gm14569, Gm527, Gnat3, Gng10, Gng11,
Gngt1, Gnpda2, Gnrhr, Golga3, Gorab, Gpa33, Gpatch1, Gpatch2, Gpd2, Gpha2, Gphb5, Gpr142, Gpr156, Gpr161, Gpr171, Gpr18, Gpr22, Gpr34, Gpr52, Gpr75, GPR75-ASB3, Gpr82, Gpr87, Gprasp1, Gprasp3,
Gprc6a, Gpx1, Gpx3, Gramd1a, Gramd1c, Gramd2a, Grb14, Grid1, Grid2, Grid2ip, Grin3b, Grm4, Grn, Grxcr2, Gsap, Gsdmc, Gskip, Gstk1, Gstm1, Gstp1, Gstt2, Gstt4, Gtf2f2, GTF2IRD2B, Gtf3a,
Gtf3c2, Gucy2f, Gxylt1, Gzmb, H1f1, H1f2, H1f6, H2ab2, H2ac21, H2ac4, H2al3, H2az2, H2bc13, H2bc15, H2bc4, H3c13, H4C15, Habp4, Hacd4, Hagh, Hand2, Hapln2, Haus5, Havcr1, Havcr2,
HBE1, Hbq1a, Hc, Hdac8, Hdx, Heatr3, Hebp1, Hephl1, Hfe, Hgd, Hif1a, Higd1a, Hkdc1, HLA-DMB, Hltf, Hmgcll1, Hmgcr, Hmgcs2, Hmgxb4, Hnf1b, Hnf4g, Hoatz, Hook1, Hormad1, Hpgds,
Hrh4, Hrnr, Hsd17b12, Hsd17b3, Hsd17b7, Hsd3b1, Hspb6, Hspe1, Htatsf1, Htr1a, Htr3b, Hyal4, Hydin, Hypk, Iah1, Iars1, Iba57, Ibtk, Icos, Idh3a, Ier3ip1, Ifi211, Ifi44, Ifi44l, Ifit1bl2,
Ifit3, Ifna7, Ifrd1, Ift122, Ift70b, Ift74, Ift80, Igfbp4, IGFL4, Igsf6, Iho1, Il11ra1, Il12b, Il17f, Il18r1, Il1rl2, Il2, Il21, Il22ra2, Il2ra, Il3, Il31ra, Il36b, Il9, Immp2l,
Immt, Impdh2, Impg2, Ing3, Inhca, Inip, Inpp1, Ints2, Ints6l, Intu, Ipcef1, Iqcf6, Iqck, Iqcm, Iqub, Irak1bp1, Irf2bp1, Irgm1, Isca1, Islr, Islr2, ISOC2, Ist1, Itch, Itga10,
Itgb6, Itgbl1, Itih3, Itk, Itsn2, Izumo2, Jcad, Jkamp, Jmjd1c, Jmjd4, Jpt2, Kansl1, Kbtbd12, Kbtbd6, Kbtbd7, Kbtbd8, Kcna4, Kcnh8, Kcnj13, Kcnj16, Kcnj6, Kcnk13, Kcns1, Kcnu1, Kcnv2,
Kctd18, Kctd4, Kdf1, Kdm2b, Kdm5d, Kif13b, Kif18a, Kif23, Kif2c, Kif4-ps, Kif5c, Kifc1, KIR2DL4, Klb, Klc3, Klf1, Klf4, Klf9, Klhdc1, Klhl24, Klhl32, Klhl5, Klk1, Klk14, Klk6,
Klkb1, Klrb1, Klrc1, Klrd1, Klrk1, Kmo, Kng1, Knl1, KRABD1, Krt222, Krt39, KRT6C, KRTAP10-11, KRTAP13-2, KRTAP13-3, Krtap29-1, Krtap3-1, Krtap3-3, Krtap4-1, KRTAP4-3, KRTAP4-5, Kti12, Kxd1, L3mbtl4, Lama4,
Lamtor3, Lamtor4, Lamtor5, Lancl1, Lancl2, Lap3, Larp7, Lars1, Lax1, Lce1m, Lcn8, Lcp2, Ldb2, Ldha, Ldhc, Ldoc1, Leap2, Leo1, Leprot, Leprotl1, Letm2, Letmd1, LGALS14, Lgi3, Lgi4,
LILRB5, Lima1, Lin9, Lingo4, Lipc, Liph, Lipi, Lipk, Lkaaear1, Llph, Lmln, Lmod3, Lnx1, LOC107987479, LOC112694756, LPA, Lpar4, Lpar6, Lpin2, Lpl, Lrguk, Lrig3, Lrit2, Lrp10, Lrp12,
Lrr1, Lrrc19, Lrrc31, Lrrc46, Lrrc49, Lrrc61, Lrrc69, Lrrc74b, Lrrd1, Lrrfip2, Lrrn1, Lrrn3, Lrrtm3, Lrrtm4, Lrtm1, Lrtm3, Lsm8, Lsmem1, Lsmem2, Ltk, Lurap1l, Ly6g5c, LY6S, Ly9, Lyg2,
Lynx1, Lysmd4, LYZL2, Lztfl1, Lzts1, M1ap, M6pr, Mab21l1, Macc1, Mael, Magea10, Mageb16, Mageb18, Mageb6-ps, MAGEC3, Magel2, Magix, Magohb, Mak16, Maml3, Man2c1, Map2k2, Map3k8, Map4k5, Map7d2,
Map9, Mapk10, Mapk14, Mapk1ip1l, Mapkap1, Mapre2, Marchf4, Marchf8, Marco, Marcol, Mastl, Mbd3l1, Mbd4, Mbip, Mbl2, Mblac1, Mboat1, Mccc2, Mcm10, Mcm3ap, Mcmbp, Mdfic2, Mdga1, Mdm4, Med24,
Med28, Med6, Mef2c, Meig1, Mettl15, Mettl16, METTL2B, Mettl9, Mfap1a, Mfap3, Mff, Mfn1, Mgam2-ps, Mgat4c, Mgp, Mgst2, Mib1, Miga1, Milr1, MIURF, Mkln1, Mkrn2, Mlc1, Mmab, Mmp12,
Mmp13, Mmp25, Mmp7, Mmrn1, Mmut, Mnat1, Mns1, Mob1a, Mob4, Mogs, Mon1a, Mpc1, Mpeg1, Mpg, Mpp4, Mpz, Mpzl2, Mrgprx1, Mroh2a, Mrpl13, Mrpl34, Mrpl4, Mrpl40, Mrpl44, Mrpl45,
Mrpl50, Mrpl9, Mrps10, Mrps14, Mrps15, Mrrf, Ms4a10, Ms4a13, Ms4a14, MS4A4E, Ms4a5, MS4A6A, Ms4a7, Ms4a8a, Msantd3, Msantd5, Msl3l2, Msmb, Msmo1, Msr1, Msrb2, Mss51, Mstn, Mta3, Mtap,
Mtbp, Mterf1a, Mtfr2, Mthfd2, Mtm1, Mtmr14, Mto1, Mtr, Mtrf1, Mturn, Muc15, Muc17, Muc20, Mug2, Musk, Mustn1, Myadml2, Myb, Mybpc1, Myct1, Myg1, Myh1, Myh13, Myh15, Myh3,
Myh7, Mynn, Myo1e, Myo6, Myoc, Myog, Myot, Myrip, Mysm1, Myt1, Naa35, Naa38, Nampt, Nanog, Nanos2, Nans, Nap1l1, Nat8, Nbdy, Nbr1, Nckap1l, Ncr1, Ndc80, Ndn, Ndp,
Ndufa12, Ndufaf1, Ndufaf7, Neb, Neil3, Nek10, Nek11, Nek3, Nek4, Nek5, Nek9, Nemf, Nfe2l3, Nfu1, Nfyc, Nipsnap3a, Nkiras1, Nkx2-5, Nlrc4, Nlrp10, Nlrp12, Nlrp14, Nlrp1a, Nlrp4e, Nlrp9b,
Nmd3, Nme6, Nme7, Nms, Noazfp, Nol7, Nol9, Nom1, Nop9, Nopchap1, Notch2, Nox1, Nox3, Noxred1, Npb, Nphs2, Npvf, Npy, Npy1r, Nr1d2, Nr1h4, Nras, Nrbp1, Nsun3, NT5C1B-RDH14,
Ntrk3, Nubp2, Nubpl, Nudt11, Nudt15, Nudt21, Nup133, Nup160, Nup42, Nup50, Nup98, Nupr1, NUTM2F, Nxt2, Oas1b, Oasl2, Ocel1, Odf2l, Ogfod2, Ogfrl1, Ogn, Olfml1, Olig1, Olig3, Omd,
Oosp2, Opalin, OPN1MW3, Oprm1, Or10a3, Or10ad1, OR10AG1, Or10c1, Or10d3, OR10G2, Or10g9, OR10H2, OR10H3, Or10p1, Or10q1, Or10w1, Or10x1, Or10z1, Or11h7, OR11L1, OR12D3, Or13a1, Or13d1, Or13g1, OR13H1,
OR14A2, OR14C36, Or14j1, Or1b1, Or1d2, Or1j1, Or1j4, Or1n1, Or1s2, OR2A1, OR2A2, Or2a25, OR2A4, Or2a5, Or2ag2, OR2AJ1, OR2AK2, OR2AP1, Or2d2, Or2h1, OR2J2, Or2l13, OR2L8, OR2T5, OR2T7,
OR2T8, Or2v2, Or2w1, Or2y1, Or3a1, OR4A16, Or4b1, Or4c11, Or4c12, Or4c15, OR4C16, OR4C45, OR4C46, OR4C5, OR4C6, Or4d10, Or4d11, Or4e1, Or4e2, Or4f15, Or4f17, OR4F29, Or4k1, Or4k15, Or4k2,
Or4l1, Or4n5, Or4p4, Or4q3, Or4s2, OR4X2, Or51b4, Or51b6, OR51C1, Or51e2, Or51f1, Or51f2, Or51l1, Or51m1, Or51q1, OR51T1, OR51V1, Or52a5, Or52b6, OR52E6, Or52n1, Or52n2, Or52n4, Or52n5, Or52p1,
Or52r1, Or56a3, Or56a4, Or56b1, Or56b2, OR5AC2, Or5al1, Or5an1, Or5ar1, Or5as1, Or5au1, Or5b12, Or5b21, Or5b3, OR5BS1, Or5c1, Or5d14, Or5d16, Or5d18, Or5d3, OR5F1, OR5H15, Or5i1, OR5K2, Or5k3,
OR5K4, OR5L1, OR5M1, Or5m11, Or5m8, Or5m9, OR5P2, OR5P3, OR5T2, OR5T3, OR5W2, Or6a2, Or6c1, Or6c6, Or6c65, Or6c70, Or6c76, Or6f1, Or6k2, Or6k3, Or6k6, Or6n2, Or6y1, OR7A17, OR7D4,
OR7E24, OR7G1, OR7G2, OR7G3, Or8a1, Or8b12, Or8b3, Or8b4, Or8b8, Or8d1, Or8d2, Or8d4, OR8G3, OR8G5, OR8H3, Or8i2, Or8k1, Or8k3, OR8K5, Or8u3, Or9a2, Or9g4, OR9G9, OR9H1, Or9i1,
Or9k2, Orm2, Oser1, Osr2, Ostc, Ostn, Otoa, Otogl, Otol1, Otor, Otud7a, Oxsm, Oxt, P2ry1, P2ry13, P2ry14, P2ry6, P3r3urf, Pabpc5, Pabpc6, Pacrgl, Pakap, Palb2, Palmd, Paox,
Paqr3, Pard3, Pard6g, Parp11, Parp16, Pasd1, Pate3, Pax5, Pbk, Pbx4, Pcdh10, Pcdh17, Pcdh20, Pcdha1, Pcdha11, Pcdha2, Pcdha3, Pcdha4, Pcdha5, Pcdha6, Pcdha8, Pcdha9, Pcdhb14, Pcdhb16, Pcdhb4,
Pcdhb5, Pcdhb7, Pcdhb9, Pcdhga10, Pcdhga2, Pcdhga3, Pcdhga5, Pcdhga7, Pcdhga8, Pcdhga9, Pcdhgb1, Pcdhgb5, Pcdhgb7, Pclaf, Pcsk1, Pctp, Pdcd1lg2, Pde1a, Pde4d, Pde6c, Pdgfrb, Pdk4, Pdpk1, Pdss1, Pdzd2,
Pebp4, Pecam1, Pecr, Peli1, Pes1, Pex14, Pex26, Pex39, Pex6, Pex7, Pfdn4, Pfdn6, Pfkfb2, Pfkfb4, Pfkm, Pgap2, Pggt1b, Pgk1, Pglyrp3, Phex, Phf1, Phf11, Phf24, Phka2, Phkg1,
Phldb2, Phox2b, Phtf1, Phyh, Phyhipl, Phykpl, Pi4k2a, Pi4k2b, Pid1, Pigbos1, Pigc, Pigo, Pih1d1, Pih1d2, Pik3c2g, Pik3c3, Pik3cg, Pin4, Pinx1, Pip4p2, Pir, Pisd, Pitpna, Pkd1l1, Pkd1l3,
Pkd2l1, Pkd2l2, Pkib, Pla2g12a, Pla2g1b, Pla2g2a, Pla2g4c, Pla2g7, Plac8l1, Plcxd2, Plekhd1, Plekhh2, Plet1, Plg, Plin4, Plk4, Plpp3, Plpp6, Plppr2, Plppr3, Plppr5, Plscr1, Plscr4, Plscr5, Plxna2,
Pmch, Pmel, Pmepa1, Pmm2, Pmpcb, Pnkd, Pnlip, Pnliprp2, PNMA6F, Pnpla8, Pnpo, Poc1b, Poc5, Pof1b, Poglut2, Pold2, Pole2, Polm, Polr1a, Polr1b, Polr2k, Polr3b, Polr3e, Pom121l2, Postn,
Pot1a, Potefam1, Pou2af2, Pou6f2, Pparg, Ppfibp1, Ppil4, Ppip5k1, Ppm1b, Ppp2cb, Ppp2r1b, Ppp3cb, Ppp4r3c1, PRAMEF7, Prdx5, Prex2, Prickle1, Prim2, Prkaa1, Prkar2a, Prkch, Prl, Prlhr, Prok1, Prorp,
Proser3, Prpf19, Prph2, Prps1l1, PRR23B, Prr5l, Prrg4, Prss2, Prss21, Prss55, Prxl2c, Psmb2, Psmd1, Psmd12, Psmd14, Psmd2, Psmd6, Psmd9, Psme1, Ptch1, Tep1, Ptgdr2, Ptger2, Ptger3, Ptgs1,
Ptgs2, Ptk6, Ptp4a1, Ptpn3, Ptprb, Ptprc, Ptprh, Ptprn2, Ptprq, Ptpru, Pttg1, Pus10, Pwwp3b, PWWP4, Pxk, Pygo2, Pzp2, Qrfpr, Qsox2, Rab17, Rab18, Rab27b, Rab29, Rab2a, Rab33b,
Rab39b, Rab3gap1, Rab3il1, Rabl2, Rad17, Rad51b, Raet1e, Rag2, Ralgapa1, Ramac, Ranbp3l, Rap2b, Rapgef5, Rarb, RASA4B, Rbbp8nl, Rbbp9, Rbis, Rbks, Rbm17, Rbm4, Rbm41, Rbm7, Rbm8a, Rbmxl1,
RBMXL3, RBMY1D, Rbpjl, Rcan1, Rcan2, Rcbtb1, Rcvrn, Rdh13, Rdh16, Rdh8, Rdx, Reck, Recql, Rep15, Reps2, Rergl, Retnlb, Retreg2, Rexo5, Rfc4, RGL4, Rgn, Rgs1, Rgs18, Rgs21,
Rgs8, Rgsl1, Rhag, Rhbdd2, Rhobtb1, Ric1, Rimoc1, Rin3, Riox2, Ripk2, Ripor3, Ripply3, Rit2, Rmc1, Rnase1, Rnase10, Rnase6, Rnaseh1, Rnaseh2a, Rnd3, RNF113A, Rnf114, Rnf121, Rnf122, Rnf150,
Rnf17, Rnf26, Rnf39, Rnf7, Rora, Ros1, Rp1l1, Rpap1, Rpap2, Rpe65, Rpf2, Rph3al, Rpl15, Rpl23, Rpl27, Rpl29, Rpl36al, Rpl39, Rplp1, Rplp2, Rpn1, Rps20, Rps23, Rps6ka3, Rps6ka5,
Rpusd2, Rrad, Rrh, Rsad2, Rsbn1, Rsbn1l, Rsph4a, Rtca, Rtkn2, Rtl8c, Rtn2, Rttn, Rubcn, Runx1, Rxfp1, Ryk, S100a11, S100a3, S100a6, S100a9, S100b, Sall2, Sall4, Samd3, Samd9l,
Samsn1, Sap30bp, Sar1a, Sarnp, Sass6, Saxo1, Saxo2, Sbds, Scaf1, Scamp2, Scamp3, Cd36, Sccpdh, Scfd1, Scg3, Scgb3a2, Scgn, Scml4, Scn2a, Scn3a, Scn4b, Scn8a, Sco2, Scoc, Scrn3,
Sdf2, Sdhaf4, Sdhc, Sec14l2, Sec22b, Sec24c, Sec31b, Secisbp2, Secisbp2l, Seh1l, Selenbp1, Selenoo, Selenot, Selenow, Sell, Selplg, Sema3c, Sema3e, Sema6d, Senp2, Septin7, Serinc1, SERPINA1, Serpina12, SERPINA3,
Serpina9, SERPINB1, SERPINB3, Serpinb6a, Spic, Serpinb9, Serpini2, Sf3b6, Sfrp4, Sft2d1, SFTPA2, Sgk3, SGO2, Sgpp2, Sh2d1b1, Sh2d2a, Sh2d4a, Sh3d19, Shld1, Shld2, Shmt2, Shoc1, Shprh, Sil1, Sin3b,
Siral2, Sirpb1a, Ska1, Slc10a5, Slc11a1, Slc12a6, Slc12a8, Slc12a9, Slc13a1, Slc15a5, Slc19a1, Slc22a13, Slc22a8, SLC22A9, Slc24a1, Slc24a4, Slc25a14, Slc25a26, Slc25a31, Slc25a38, Slc26a7, Slc26a8, Slc27a4, Slc28a2, Slc29a1,
Slc2a9, Slc34a2, Slc35f5, Slc38a1, Slc38a3, Slc38a5, Slc39a3, Slc40a1, Slc43a1, Slc46a3, Slc48a1, Slc4a10, Slc4a4, Slc5a1, SLC60A2, Slc6a20b, Slc9a2, Slc9b1, SLCO1A2, Slco1c1, Slco2a1, Slco4c1, SLCO6A1, SLFN11, SLFN12L,
Slfn5, Slitrk6, Slpi, Smad5, Smc4, Smc5, Smg5, Smg6, Smim10l1, SMIM10L2B, Smim10l3, Smim17, Smim26, Smim3, Smim31, Smim43, Smim8, Smim9, Smyd4, Snai2, Snap25, Snd1, Snn, Snrnp27, Snrpd2,
Snrpe, Snx15, Snx32, Snx9, Socs4, Socs6, Sos1, Sowahd, Spaca1, Spag1, Spag11a, Spag16, Spag5, Spag6, Spam1, Sparcl1, Spata17, SPATA31A1, SPATA31F1, Spata45, Spats2, Spcs3, Specc1l, Sphk1, SPIN2B,
Spink13, Spink14, Spink5, Spink6, SPINK9, Spint4, Spmip6, Spop, Sppl2a, Sppl2c, Sprr3, Spry1, Sptlc3, Sptssb, Srcap, Srek1ip1, Srl, Srms, Srpk2, Srpx2, Srr, Srrm2, Ssbp1, Sspn, Ssr2,
SSX4B, St8sia3, Stat1, Stat4, Sting1, Stk31, Stk4, Stmnd1, Strn4, Stt3a, Stx19, Stxbp2, Stxbp4, Styx, Styxl2, Sucla2, Suclg1, Suds3, Sulf1, Sult1b1, SULT1C4, Sult2a1, Supt3, Svs3a, Swsap1,
Syce2, Sycn, Sycp3, Synpo2, Synrg, Sys1, Syt13, Sytl2, Taar2, TAAR8, Taar9, Tac1, Tac2, Tacr1, Taf1b, TAF1L, Taf2, Taf4b, Taf6, Taf6l, Taf9, Tafa1, Tagap, Tamm41, Tank,
Tapt1, TAS2R1, TAS2R10, TAS2R13, Tas2r139, TAS2R14, Tas2r146-ps1, TAS2R4, TAS2R40, Tax1bp1, Tbc1d12, Tbc1d15, Tbc1d19, Tbc1d20, Tbc1d21, Tbc1d7, Tbce, Tbrg4, Tbx4, Tbxas1, Tceal6, Tceanc, Tcim, TCP10L, Tdo2,
Tdrd7, Tead2, Tecr, Tecrl, Teddm1a, Tek, Telo2, Tent4b, Tent5d, Tes, Tesmin, Tespa1, Tex13d, Tfap2b, Tfb2m, Tfdp1, Tfec, Tfpi2, Tgds, Tgfb3, Tgfbrap1, TGIF2LY, Tgm3, Tgm4, Tgm5,
Thap11, Thbs1, Themis, Thnsl1, Thoc2, Thyn1, Tiam1, Tie1, Tigd2, Tigit, Timeless, Timm22, Tinagl1, Tktl1, Tktl2, Tldc2, Tlr1, Tlr2, Tlr4, Tlr6, Tm4sf1, Tm4sf4, Tmbim1, Tmc1, Tmem117,
Tmem139, Tmem156, Tmem163, Tmem167, Tmem169, Tmem177, Tmem179b, Tmem181a, Tmem182, Tmem183a, Tmem186, Tmem207, Tmem212, Tmem214, Tmem223, Tmem232, Tmem236, Tmem238l, Tmem243, Tmem255b, Tmem268, Tmem39a, Tmem59, Tmem68, Tmem70,
Tmem71, Tmem79, Tmem81, Tmem98, Tmod3, Tmprss11a, Tmprss11d, Tmprss15, Tmprss7, Tmt1a, Tmx3, TNFRSF10D, Tnfsf15, Tnip1, Tnk1, Tnks2, Tnmd, Tnnt1, Tnp2, Tnrc6a, Tomm20l, TP63, Tph2, Tpk1, Tppp2,
Tprg1, Tpst1, Tpte, Trap1, Trappc3l, Trappc5, Trappc6a, Trat1, Trhr, Triap1, Trim21, Trim26, Trim28, Trim38, Trim43b, Trim5, Trim50, Trim52, TRIM6-TRIM34, Trim7, Triml2, Trmt2b, Trp53inp2, Trp53rkb, Trpc5os,
Trpc7, Trpm6, Trpv2, Tsc22d4, Tsen15, Tsg101, Tspan17, Tspan3, Tspan32, Tspyl4, Tssk4, Ttc1, Ttc23, Ttc32, Ttc8, Tti2, Ttll2, Tub, Tuba1a, Tubg2, Tusc2, Tut7, Twnk, Txnl1, Tyw1,
Tyw3, Uba2, Uba1, Ubash3b, Ube2d3, Ube2e3, Ube2f, Ube3c, Ubl4a, Ubxn11, Ucma, Ufl1, Ugcg, Ugt1a6a, Ugt1a7c, Ugt2a3, Ugt3a2, Ulk4, Umod, Unc13c, Upk1b, Upk3a, Uprt, Urm1, Usp13, Usp25,
Usp44, Usp9y, Uty, Uxt, Vamp1, Vapb, Vars2, Vav1, Vbp1, Vegfd, Veph1, Vgll1, Vgll3, Vhl, Virma, VN1R4, VN1R5, Vpreb1a, Vps11, Vps25, Vps33b, Vps36, Vps41, Vps45, Vps4a,
Vsig1, Vsig4, Vsnl1, Vwa2, Vwa3b, Vwa5a, Wasf3, Washc4, Wbp2nl, Wdfy1, Wdr18, Wdr24, Wdr43, Wdr46, Wdr64, Wdr7, Wdr77, Wee1, WFDC10A, Wfdc5, Whamm, Wipf2, Wls, Wnk3, Wtap,
Wwox, Xcl1, Xcr1, Xiap, Xkr6, XNDC1N, Xpa, Xrcc4, Xrcc6, Xrn1, Yipf1, Yipf4, Yipf5, Yju2, Ythdc1, Zbbx, Zbtb10, Zbtb17, Zbtb24, Zbtb33, Zc2hc1a, Zc3h12b, Zcchc4, Zdhhc14, Zdhhc18,
Zfhx4, Zfp106, Zfp14, Zfp146, Zfp212, Zfp217, Zfp239, Zfp260, Zfp281, Zfp385b, Zfp42, Zfp422, Zfp516, Zfp536, Zfp638, Zfp672, Zfp69, Zfp711, Zfp74, Zfp750, Zfp775, ZNF121, ZNF189, ZNF205, ZNF233,
ZNF266, ZNF282, ZNF317, ZNF34, ZNF345, ZNF395, ZNF397, ZNF429, ZNF444, ZNF558, ZNF570, ZNF582, ZNF713, ZNF724, ZNF780A, ZNF845, ZNF892, Znhit3, Znrf1, Zpld1, Zswim8, Zwilch
